dilated cardiomyopathy 1EE
Danio rerio, Alliance of Genome Resources disease annotations

A dilated cardiomyopathy that has material basis in mutation in the MYH6 gene on chromosome 14q11.2.

Identifier: DOID:0110453
Synonyms: CMD1EE
Parent terms: is a monogenic disease; is a dilated cardiomyopathy
Evidence codes: IEA electronic annotation

Associated genes (5):
- myh6 (myosin, heavy chain 6, cardiac muscle, alpha): implicated via orthology, IEA based on MYH6 (Hsa), Myh6 (Mmu)
- myh7 (myosin heavy chain 7): implicated via orthology, IEA based on MYH6 (Hsa), Myh6 (Mmu)
- smyhc1 (slow myosin heavy chain 1): implicated via orthology, IEA based on MYH6 (Hsa), Myh6 (Mmu)
- smyhc2 (slow myosin heavy chain 2): implicated via orthology, IEA based on MYH6 (Hsa), Myh6 (Mmu)
- smyhc3 (slow myosin heavy chain 3): implicated via orthology, IEA based on MYH6 (Hsa), Myh6 (Mmu)
